Organism: Homo sapiens
Source: miEAA, NPInter mature

microRNAs (84):
- hsa-miR-1197
- hsa-miR-1226-3p
- hsa-miR-1258
- hsa-miR-128-3p
- hsa-miR-1287-5p
- hsa-miR-1289
- hsa-miR-1290
- hsa-miR-1305
- hsa-miR-130a-3p
- hsa-miR-1322
- hsa-miR-1323
- hsa-miR-133a-3p
- hsa-miR-133b
- hsa-miR-140-3p
- hsa-miR-141-3p
- hsa-miR-143-3p
- hsa-miR-144-3p
- hsa-miR-147a
- hsa-miR-16-2-3p
- hsa-miR-181a-3p
- hsa-miR-181b-5p
- hsa-miR-181c-3p
- hsa-miR-188-3p
- hsa-miR-191-3p
- hsa-miR-195-3p
- hsa-miR-198
- hsa-miR-200a-3p
- hsa-miR-204-5p
- hsa-miR-2052
- hsa-miR-20a-3p
- hsa-miR-211-5p
- hsa-miR-214-3p
- hsa-miR-219a-1-3p
- hsa-miR-23a-3p
- hsa-miR-23b-3p
- hsa-miR-29a-3p
- hsa-miR-29b-2-5p
- hsa-miR-29c-3p
- hsa-miR-302c-3p
- hsa-miR-3117-3p
- hsa-miR-3130-3p
- hsa-miR-3143
- hsa-miR-3146
- hsa-miR-3149
- hsa-miR-3167
- hsa-miR-3198
- hsa-miR-323a-3p
- hsa-miR-330-3p
- hsa-miR-365a-3p
- hsa-miR-383-5p
- hsa-miR-4256
- hsa-miR-4282
- hsa-miR-4287
- hsa-miR-4302
- hsa-miR-4303
- hsa-miR-4309
- hsa-miR-4318
- hsa-miR-4324
- hsa-miR-4328
- hsa-miR-433-3p
- hsa-miR-449c-3p
- hsa-miR-452-3p
- hsa-miR-495-3p
- hsa-miR-501-3p
- hsa-miR-509-3p
- hsa-miR-520a-3p
- hsa-miR-525-3p
- hsa-miR-532-3p
- hsa-miR-543
- hsa-miR-544a
- hsa-miR-549a-3p
- hsa-miR-582-3p
- hsa-miR-589-3p
- hsa-miR-599
- hsa-miR-629-3p
- hsa-miR-634
- hsa-miR-648
- hsa-miR-651-5p
- hsa-miR-656-3p
- hsa-miR-761
- hsa-miR-767-3p
- hsa-miR-873-5p
- hsa-miR-876-3p
- hsa-miR-889-3p

microRNA set: ARPP21
